Neck Neoplasms
Homo sapiens, DisGeNET, curated associations

UMLS: C0027533
Class: Neoplastic Process

Associated genes (25):
- EGFR (epidermal growth factor receptor): score 0.38; CTD; 3 papers
- CDKN2A (cyclin dependent kinase inhibitor 2A): score 0.34; UNIPROT; 0 papers
- BCL2 (BCL2 apoptosis regulator): score 0.31; CTD; 1 papers
- AREG (amphiregulin): score 0.30; CTD; 1 papers
- BCL2L1 (BCL2 like 1): score 0.30; CTD; 1 papers
- CEBPA (CCAAT enhancer binding protein alpha): score 0.30; CTD; 1 papers
- CSF3 (colony stimulating factor 3): score 0.30; CTD; 1 papers
- DPYD (dihydropyrimidine dehydrogenase): score 0.30; CTD; 1 papers
- FAT1 (FAT atypical cadherin 1): score 0.30; CTD; 1 papers
- GPX1 (glutathione peroxidase 1): score 0.30; CTD; 1 papers
- GRP (gastrin releasing peptide): score 0.30; CTD; 1 papers
- MAL (mal, T cell differentiation protein (MAL blood group)): score 0.30; CTD; 1 papers
- MAPK1 (mitogen-activated protein kinase 1): score 0.30; CTD; 1 papers
- MAPK3 (mitogen-activated protein kinase 3): score 0.30; CTD; 1 papers
- RAD51 (RAD51 recombinase): score 0.30; CTD; 1 papers
- RARB (retinoic acid receptor beta): score 0.30; CTD; 1 papers
- STAT6 (signal transducer and activator of transcription 6): score 0.30; CTD; 1 papers
- TGFA (transforming growth factor alpha): score 0.30; CTD; 1 papers
- TYMS (thymidylate synthetase): score 0.30; CTD; 1 papers
- UROD (uroporphyrinogen decarboxylase): score 0.30; CTD; 1 papers
- VEGFA (vascular endothelial growth factor A): score 0.30; CTD; 1 papers
- XRCC3 (X-ray repair cross complementing 3): score 0.30; CTD; 1 papers
- BAP1 (BRCA1 associated deubiquitinase 1): score 0.30; CTD; 1 papers
- APOBEC3B (apolipoprotein B mRNA editing enzyme catalytic subunit 3B): score 0.30; CTD; 1 papers
- PRAME (PRAME nuclear receptor transcriptional regulator): score 0.30; CTD; 1 papers
